Organism: Mus musculus
Source: Enrichr library MGI Mammalian Phenotype 2017
Set type: genes associated with a phenotype

Genes (31):
Ank1 Atp2a1 Cacna1s Capn3 Chrng Clip3 Col6a1 Des Dmd Dock1 Ednrb Fbn1 Flnc Hadha Hlx Ighmbp2 Itga7 Large1 Lmna Lox Met Mycbp2 Myt1 Robo4 Ryr1
Sgcg Slit3 Sox7 Stac3 Ttn Zfpm2

Gene set: MP:0002279 abnormal diaphragm morphology
